DisGeNET Gene-Disease Associations
Organism: Homo sapiens
Source: Harmonizome
Gene-disease associations sourced from curated repositories, GWAS catalogues, animal models and the scientific literature

## Ulnar-Fibular Ray Defect And Brachydactyly
Genes: RP1L1

## Abnormality Of Neck Blood Vessel
Genes: FOXE1, GNAQ, HABP2, MINPP1, TRAF7

## Recurrent Head And Neck Carcinoma
Genes: EGFR, SMUG1, TP53, UBE2Q2

## Distal Bile Duct Carcinoma
Genes: KRAS

## Secondary Raynaud'S Phenomenon
Genes: CNTN3, GAD1, HIF1A, HMOX1

## Endotoxin Hyporesponsiveness
Genes: IL10, TLR4

## Deaf-Blind Syndromes
Genes: MYO7A

## Focal Myoclonic Seizures
Genes: CACNA1D, HACE1, KCTD7, PIGU

## Pulmonary Alveolar Microlithiasis
OMIM mapping confirmed by DO. [SN]. (Human Disease Ontology, DOID_12117)
Genes: FGF23, SLC34A2

## Familial Acute Necrotizing Encephalopathy
Genes: RANBP2

## Sporothrix Schenckii Infection
Genes: NLRP3

## Bacterial Prostatitis
Genes: TP53

## Lower Eyelid Ectropion
Genes: CDH1, CTNND1, DHODH, DLX4

## Hepatic Cancer Metastatic
Genes: CRH, EDNRA, EDNRB, NOS3

## Intestinal Angiodysplasia
Genes: VWF

## Bovine Anaplasmosis
Genes: TNF

## Childhood Hypophosphatasia (Disorder)
Genes: ALPL

## Parotid Gland Adenocarcinoma
Genes: GABPA, NFE2L2

## Inosine Triphosphatase Deficiency
Genes: ITPA

## Biotinidase Deficiency
A multiple carboxylase deficiency that involves a deficiency in biotinidase. (Human Disease Ontology, DOID_856)
Genes: ACY1, BTD, CHML, HLCS, NBN, NME1

## Abnormal Liver Lobulation
Genes: BMPER

## Becker Nevus Syndrome
Genes: ACTB

## Frontal Epilepsy, Benign, Childhood
Genes: CHRNA4, CHRNB2, KCNT1, SLC4A10

## Mt-Atp6-Related Mitochondrial Spastic Paraplegia
Genes: MT-ATP6

## Hyalinizing Trabecular Adenoma
Genes: GLIS3, PAX8

## Class I Malocclusion
Genes: IL16

## Lipomatous Hamartoma
Genes: HMGA2

## Metabolic Acidosis, Nag, Acidifying Salts
Genes: REN, SLC4A4

## Skin Angiosarcoma
Genes: ETS1

## Ventricular Free Wall Rupture
Genes: MMP9

